# ZNF469 (zinc finger protein 469)

Organism: Homo sapiens
Source: ChEA3 tissue library, urinary
Content: genes co-expressed with the factor in samples of this tissue

Co-expressed genes (300):
COL5A1, COL5A3, HTRA3, COL5A2, ADAMTS2, MMP14, WNT2, EMILIN2, MMP2, COL8A2, ITGA11, COL16A1, CERCAM, MMP11, COL10A1, ABHD17AP9, RP11-359P18.5, DUSP29, USP17L21, COL4A1, ADAMTS12, IGLV3-31, COL15A1, ADAM19, SAPCD2P1,
HM190170.1, MICOS10-NBL1, BMP1, LTBP2, RP11-666A1.7, COL11A1, ADAMTS14, PCDHGA12, TLN1, COL1A2, OR9P1P, MYO9B, CREB3L1, PXDN, COL1A1, COL6A2, OSBPL10, ADAM12, SH3PXD2B, HSPG2, COL6A3, OR4A6P, BNIP3P6, JCAD, AFAP1,
RP11-72M10.7, ARVCF, EHD2, COL12A1, EPHB4, OR9S24P, ITGA5, COL4A2, JOSD1, RP4-666O22.3, SPMAP2, MRC2, TSPAN11, ENC1, FAM114A1, PLXND1, TGFB1I1, EMILIN1, GASK1B, CST9LP1, RGS4, FNDC1, MED15, PDGFB, SPARC,
CSGALNACT1, SAMD13, ADAMTS7P3, AP5Z1, RP11-95M15.2, PRAMEF22, FAM90A15, FBLIM1, COL6A1, CTHRC1, OR52E3P, RP11-19N8.6, ECE1, RPS29P13, BSNDP1, SHC3, CTC-360J11.6, NBL1, LRP1, OR4C12, SEC24D, GAS2L1P1, SAMD4A, LAMA4, RCN3,
STAB1, GRK5, KRTAP10-2, NRP2, CCDC71, ATOSB, DKK3, IGDCC4, TCIRG1, RP11-170L3.6, ACTN1, RP11-232A1.2, FAM47B, MAP1A, SH2B3, DNM1P47, H6PD, PRSS23, VN1R33P, OR4D8P, SERPINE1, RP11-1292F20.1, RASA3, ZMAT5, FOXB2,
RAB37, OR7A11P, TMEM184B, LYZL4, BMP8B, UAP1L1, RHBDF1, ARHGAP31, MYO1E, AC005086.3, WFDC9, NOD1, PCDHGA11, GDPD5, PDLIM7, NUAK1, ZNF624, TRBJ2-2, RFTN1, CCDC188, FN1, AE000659.41, COL3A1, SPHK1, HHIPL1,
EML2, EPHB2, ADAMTSL1, H4C16, NAV1, STK10, SLC35C1, PDLIM4, OR1L6, CILP, BOD1P2, GOLGA2P9, HK3, TNXB, SMCO4P1, PRMT7, ADAMTS6, TAX1BP3, FBN1, TUBB3, U82695.9, DLC1, EGR3, PLEKHO2, CD6,
RHOJ, CTB-159G17.4, DYSF, CHPF2, ARGFXP1, PALM2AKAP2, IGHV1-14, MDFI, EIF1AD, IL4R, OSBPL5, HS3ST2, SYNJ2, RPS6KA2, DAPK3, ATP5PD, PARVA, FBXO9, RP11-404F10.5, SVIL, TSPAN15, RP11-135M8__A.1, TRAM2, PLA2G10, FRMD6,
CMTM3, WWC3, PPP1R26P5, INF2, FKBP9, LATS2, ZNHIT1P1, NDST1, SRPX, ADAMTS7, OR4K5, KATNIP, RP11-157E21.2, LIMS1, SIGLEC12, WIPI1, XIRP1, PRAG1, CSMD2, ARHGAP1, PEAR1, GAS7, COL8A1, TMEM200A, RPL34P17,
RP11-89M20.1, OR3B1P, DCHS1, RP11-163O19.1, OR4F6, MAPK11, CDH11, H4C11, CAVIN3, SUN2, CAVIN1, SSH1, ADGRA2, PIGQP1, LLNLF-136C3.1, FNDC3B, KRTAP4-8, TMEM255B, ABCD1, ALPK3, GPR137C, NDRG3, KIAA1755, DOCK6, CTD-2351A8.1,
RP11-684B2.5, MSRB3, FAM124B, RP11-548K12.5, ZFHX3, FMNL3, DIPK2B, ASAH2B, TNFRSF10C, MAN2B1, MRTFA, FAM78A, PMEPA1, PDGFRB, ZNF609, MICAL2, CACNA1G, CDKN1A, CYTH1, TTYH3, ADAM33, SLC9D1, SEMA7A, SLC35E4, RP11-174C7.3,
ATXN1, ARHGEF40, IKBKE, ZDHHC8, PHETA1, CTD-2369P2.10, CHPF, ANKRD30BP3, NTM, IGLVI-63, TBC1D3P3, IGLV10-67, EDN1, OR4M1, RASSF2, ADAMTS18, MYH9, H2BC8, CSTP1, KDM4B, SLC12A4, IGHJ2, OR4C48P, TECPR1, TARS2P1
